cytoplasmic processing body variant
Caenorhabditis elegans, WormBase phenotype annotations

Discrete foci within the cytoplasm containing congregations of mRNA translational suppression and degradation mechanisms vary in their arrangement, clustering or are otherwise not well-defined compared to control.

Identifier: WBPhenotype:0001794
Parent terms: is a germ cell cytoplasmic morphology variant

Genes whose perturbation gives this phenotype (265):
- aars-2: (RNAi) WBPaper00040559
- acdh-4: (RNAi) WBPaper00040559
- act-1: (RNAi) WBPaper00040559
- act-2 (Actin-2): (RNAi) WBPaper00040559
- act-3: (RNAi) WBPaper00040559
- adsl-1: (RNAi) WBPaper00040559
- agef-1: (RNAi) WBPaper00040559
- ain-1: (RNAi) WBPaper00040559
- alg-1: (RNAi) WBPaper00040559
- apb-1: (RNAi) WBPaper00040559
- apm-1: (RNAi) WBPaper00040559
- atp-3: (RNAi) WBPaper00040559
- B0250.19: (RNAi) WBPaper00040559
- B0250.7: (RNAi) WBPaper00040559
- B0280.9: (RNAi) WBPaper00040559
- B0412.6: (RNAi) WBPaper00040559
- B0412.7: (RNAi) WBPaper00040559
- B0511.6: (RNAi) WBPaper00040559
- bop-1: (RNAi) WBPaper00040559
- byn-1: (RNAi) WBPaper00040559
- C05C8.7 (mannose-6-phosphate isomerase): (RNAi) WBPaper00040559
- C06A1.9 (ncRNA): (RNAi) WBPaper00040559
- C07H6.10: (RNAi) WBPaper00040559
- C23G10.2: (RNAi) WBPaper00040559
- C25A1.16: (RNAi) WBPaper00040559
- C36B1.11: (RNAi) WBPaper00040559
- C42C1.3: (RNAi) WBPaper00040559
- C48B6.2: (RNAi) WBPaper00040559
- C53H9.2: (RNAi) WBPaper00040559
- cars-1: (RNAi) WBPaper00040559
- ccdc-55: (RNAi) WBPaper00040559
- ccr-4: (RNAi) WBPaper00040559
- cct-1: (RNAi) WBPaper00040559
- cdc-25.1: (RNAi) WBPaper00040559
- cdc-48.1: (RNAi) WBPaper00040559
- cdc-48.2: (RNAi) WBPaper00040559
- cdk-12: (RNAi) WBPaper00040559
- ceh-6: (RNAi) WBPaper00040559
- cgh-1: (RNAi) WBPaper00032091; (RNAi) WBPaper00040559
- copd-1: (RNAi) WBPaper00040559
- ctf-4: (RNAi) WBPaper00040559
- ctps-1: (RNAi) WBPaper00040559
- cyc-1 (Cytochrome c domain-containing protein): (RNAi) WBPaper00040559
- cyn-12: (RNAi) WBPaper00040559
- D1007.4: (RNAi) WBPaper00040559
- dbr-1: (RNAi) WBPaper00040559
- dhcr-7: (RNAi) WBPaper00040559
- dnj-22: (RNAi) WBPaper00040559
- E02H1.1 (putative dimethyladenosine transferase): (RNAi) WBPaper00040559
- eat-6: (RNAi) WBPaper00040559
- eef-2 (Elongation factor 2): (RNAi) WBPaper00040559
- egl-45: (RNAi) WBPaper00040559
- eif-1: (RNAi) WBPaper00040559
- eif-1.A: (RNAi) WBPaper00040559
- eif-3.B: (RNAi) WBPaper00040559
- eif-3.F: (RNAi) WBPaper00040559
- eif-6: (RNAi) WBPaper00040559
- elt-2: (RNAi) WBPaper00040559
- emb-9: (RNAi) WBPaper00040559
- erm-1 (Moesin/ezrin/radixin homolog 1): (RNAi) WBPaper00040559
- exos-3: (RNAi) WBPaper00040559
- exos-7 (Ribosomal RNA-processing protein 42): (RNAi) WBPaper00040559
- F10E9.4: (RNAi) WBPaper00040559
- F10E9.5: (RNAi) WBPaper00040559
- F13H8.2: (RNAi) WBPaper00040559
- F26E4.4: (RNAi) WBPaper00040559
- F27C1.3: (RNAi) WBPaper00040559
- F30A10.9: (RNAi) WBPaper00040559
- F31D4.2: (RNAi) WBPaper00040559
- F42A8.1: (RNAi) WBPaper00040559
- F42C5.9: (RNAi) WBPaper00040559
- F49C12.12: (RNAi) WBPaper00040559
- F54E7.10 (ncRNA): (RNAi) WBPaper00040559
- F54E7.11: (RNAi) WBPaper00040559
- F56F4.t1: (RNAi) WBPaper00040559
- F57B10.8: (RNAi) WBPaper00040559
- F58B3.6: (RNAi) WBPaper00040559
- fat-6: (RNAi) WBPaper00040559
- fat-7: (RNAi) WBPaper00040559
- fath-1: (RNAi) WBPaper00040559
- fbf-1: (RNAi) WBPaper00040559
- fbf-2 (Fem-3 mRNA-binding factor 2): (RNAi) WBPaper00040559
- fib-1: (RNAi) WBPaper00040559
- garr-1: (RNAi) WBPaper00040559
- gars-1: (RNAi) WBPaper00040559
- gldi-7: (RNAi) WBPaper00040559
- glit-1 (Neuroligin-like protein glit-1): (RNAi) WBPaper00040559
- glp-4: (RNAi) WBPaper00040559
- gop-2: (RNAi) WBPaper00040559
- gsox-1: (RNAi) WBPaper00040559
- gut-2: (RNAi) WBPaper00040559
- H06I04.3: (RNAi) WBPaper00040559
- hda-1: (RNAi) WBPaper00040559
- hel-1: (RNAi) WBPaper00040559
- his-11: (RNAi) WBPaper00040559
- his-15: (RNAi) WBPaper00040559
- his-44: (RNAi) WBPaper00040559
- hmgs-1: (RNAi) WBPaper00040559
- hpo-39: (RNAi) WBPaper00040559
- icd-2: (RNAi) WBPaper00040559
- idha-1 (putative isocitrate dehydrogenase): (RNAi) WBPaper00040559
- ifb-1: (RNAi) WBPaper00040559
- ima-3: (RNAi) WBPaper00040559
- imb-3 (Importin N-terminal domain-containing protein): (RNAi) WBPaper00040559
- K01A6.4: (RNAi) WBPaper00040559
- K12H4.3: (RNAi) WBPaper00040559
- kars-1: (RNAi) WBPaper00040559
- kin-2: (RNAi) WBPaper00040559
- larp-1: (allele) WBPaper00031914
- let-526: (RNAi) WBPaper00040559
- let-611: (RNAi) WBPaper00040559
- let-711: (RNAi) WBPaper00032091
- let-716: (RNAi) WBPaper00040559
- let-858: (RNAi) WBPaper00040559
- let-92: (RNAi) WBPaper00040559
- lin-35: (RNAi) WBPaper00040559
- lin-61 (Protein lin-61): (RNAi) WBPaper00040559
- lpd-6: (RNAi) WBPaper00040559
- lpr-3: (RNAi) WBPaper00040559
- lsm-1: (RNAi) WBPaper00040559
- lsm-3: (RNAi) WBPaper00040559
- mdt-15: (RNAi) WBPaper00040559
- mex-5: (RNAi) WBPaper00032091
- mex-6: (RNAi) WBPaper00032091
- mrpl-10: (RNAi) WBPaper00040559
- mrps-18B: (RNAi) WBPaper00040559
- mua-6: (RNAi) WBPaper00040559
- nbs-1: (RNAi) WBPaper00040559
- ncbp-1: (RNAi) WBPaper00040559
- ncbp-2: (RNAi) WBPaper00040559
- nifk-1: (RNAi) WBPaper00040559
- noah-2: (RNAi) WBPaper00040559
- nol-16: (RNAi) WBPaper00040559
- nol-53: (RNAi) WBPaper00040559
- nola-3: (RNAi) WBPaper00040559
- npl-4.1: (RNAi) WBPaper00040559
- npl-4.2 (Nuclear protein localization protein 4 homolog 2): (RNAi) WBPaper00040559
- npp-10: (RNAi) WBPaper00040559
- npp-2: (RNAi) WBPaper00040559
- npp-4: (RNAi) WBPaper00040559
- npp-6: (RNAi) WBPaper00040559
- npp-7: (RNAi) WBPaper00040559
- nsf-1 (Vesicle-fusing ATPase): (RNAi) WBPaper00040559
- nssp-4: (RNAi) WBPaper00040559
- nst-1: (RNAi) WBPaper00040559
- ntl-2.1: (RNAi) WBPaper00040559
- nxt-1: (RNAi) WBPaper00040559
- pafo-1: (RNAi) WBPaper00040559
- par-1: (allele) WBPaper00032091
- pas-6: (RNAi) WBPaper00040559
- patr-1: (RNAi) WBPaper00032091
- pbs-2: (RNAi) WBPaper00040559
- pdcd-2: (RNAi) WBPaper00040559
- pept-3 (Peptide transporter 3): (RNAi) WBPaper00040559
- pfd-6: (RNAi) WBPaper00040559
- pigb-1: (RNAi) WBPaper00040559
- pod-2: (RNAi) WBPaper00040559
- popl-1 (Ribonucleases P/MRP protein subunit popl-1): (RNAi) WBPaper00040559
- ppm-1.G (Protein phosphatase ppm-1.G): (RNAi) WBPaper00040559
- pqn-41: (RNAi) WBPaper00040559
- pro-2: (RNAi) WBPaper00040559
- pro-3: (RNAi) WBPaper00040559
- R151.8: (RNAi) WBPaper00040559
- R53.4: (RNAi) WBPaper00040559
- rae-1: (RNAi) WBPaper00040559
- ran-4: (RNAi) WBPaper00040559
- rbm-34: (RNAi) WBPaper00040559
- repo-1: (RNAi) WBPaper00040559
- rha-2: (RNAi) WBPaper00040559
- rnp-4 (RNA-binding protein rnp-4): (RNAi) WBPaper00040559
- rpac-19: (RNAi) WBPaper00040559
- rpac-40: (RNAi) WBPaper00040559
- rpb-6: (RNAi) WBPaper00040559
- rpc-2: (RNAi) WBPaper00040559
- rpl-11.1: (RNAi) WBPaper00040559
- rpl-13 (Large ribosomal subunit protein eL13): (RNAi) WBPaper00040559
- rpl-17: (RNAi) WBPaper00040559
- rpl-18: (RNAi) WBPaper00040559
- rpl-22: (RNAi) WBPaper00040559
- rpl-23 (Large ribosomal subunit protein uL14): (RNAi) WBPaper00040559
- rpl-23A.1: (RNAi) WBPaper00040559
- rpl-36A: (RNAi) WBPaper00040559
- rpl-37.1: (RNAi) WBPaper00040559
- rpl-37.2: (RNAi) WBPaper00040559
- rpl-39: (RNAi) WBPaper00040559
- rpl-5: (RNAi) WBPaper00040559
- rpl-7A: (RNAi) WBPaper00040559
- rpl-8: (RNAi) WBPaper00040559
- rpl-9: (RNAi) WBPaper00040559
- rplp-0: (RNAi) WBPaper00040559
- rplp-2.1: (RNAi) WBPaper00040559
- rpoa-12: (RNAi) WBPaper00040559
- rps-11 (Small ribosomal subunit protein uS17): (RNAi) WBPaper00040559
- rps-12: (RNAi) WBPaper00040559
- rps-15A: (RNAi) WBPaper00040559
- rps-17: (RNAi) WBPaper00040559
- rps-19: (RNAi) WBPaper00040559
- rps-2: (RNAi) WBPaper00040559
- rps-21: (RNAi) WBPaper00040559
- rps-24: (RNAi) WBPaper00040559
- rps-28: (RNAi) WBPaper00040559
- rps-29: (RNAi) WBPaper00040559
- rps-5: (RNAi) WBPaper00040559
- rrp-8: (RNAi) WBPaper00040559
- rrsr-1: (RNAi) WBPaper00040559
- ruvb-1: (RNAi) WBPaper00040559
- sars-2: (RNAi) WBPaper00040559
- sas-4: (RNAi) WBPaper00040559
- sas-5: (RNAi) WBPaper00040559
- sco-1: (RNAi) WBPaper00040559
- set-25: (RNAi) WBPaper00040559
- sknr-1 (BZIP domain-containing protein): (RNAi) WBPaper00040559
- sly-1: (RNAi) WBPaper00040559
- smgl-2 (ATP-dependent RNA helicase DHX34): (RNAi) WBPaper00040559
- smn-1: (RNAi) WBPaper00040559
- smo-1: (RNAi) WBPaper00040559
- snap-1: (RNAi) WBPaper00040559
- snrp-3: (RNAi) WBPaper00040559
- spcs-1: (RNAi) WBPaper00040559
- spt-5: (RNAi) WBPaper00040559
- stn-1: (RNAi) WBPaper00040559
- sys-1: (RNAi) WBPaper00040559
- syx-5: (RNAi) WBPaper00040559
- T02H6.11: (RNAi) WBPaper00040559
- T07A9.14: (RNAi) WBPaper00040559
- T22H9.1: (RNAi) WBPaper00040559
- T25G3.3: (RNAi) WBPaper00040559
- tag-151: (RNAi) WBPaper00040559
- tag-335: (RNAi) WBPaper00040559
- tars-1: (RNAi) WBPaper00040559
- tln-1: (RNAi) WBPaper00040559
- trd-1 (Tetratricopeptide repeat-containing protein trd-1): (RNAi) WBPaper00040559
- tsr-1: (RNAi) WBPaper00040559
- uba-2: (RNAi) WBPaper00040559
- ubc-7: (RNAi) WBPaper00040559
- ubc-9: (RNAi) WBPaper00040559
- ufd-1: (RNAi) WBPaper00040559
- utp-14: (RNAi) WBPaper00040559
- vep-1: (RNAi) WBPaper00040559
- vha-17: (RNAi) WBPaper00040559
- vha-19: (RNAi) WBPaper00040559
- vha-2: (RNAi) WBPaper00040559
- vha-8: (RNAi) WBPaper00040559
- vha-9: (RNAi) WBPaper00040559
- vps-13D: (RNAi) WBPaper00040559
- vps-36: (RNAi) WBPaper00040559
- vps-4 (vesicle-fusing ATPase): (RNAi) WBPaper00040559
- xpo-1: (RNAi) WBPaper00040559
- xrn-1: (RNAi) WBPaper00040559
- xrn-2: (RNAi) WBPaper00040559
- Y24D9A.10: (RNAi) WBPaper00040559
- Y24D9A.9: (RNAi) WBPaper00040559
- Y44F5A.1: (RNAi) WBPaper00040559
- Y45F10D.7: (RNAi) WBPaper00040559
- Y49F6B.2: (RNAi) WBPaper00040559
- Y61A9LA.10: (RNAi) WBPaper00040559
- Y75B8A.7: (RNAi) WBPaper00040559
- Y77E11A.7: (RNAi) WBPaper00040559
- Y92H12BL.1: (RNAi) WBPaper00040559
- zfh-2: (RNAi) WBPaper00040559
- ZK1127.4: (RNAi) WBPaper00040559
- ZK1127.5 (putative RNA 3'-terminal phosphate cyclase-like protein): (RNAi) WBPaper00040559
- ZK686.1: (RNAi) WBPaper00040559
- ZK686.3: (RNAi) WBPaper00040559
- ZK686.6: (RNAi) WBPaper00040559
